Organism: Drosophila melanogaster
Source: FlyBase gene groups

Members (3):
- ec (echinus)
- PAN2 (Poly(A)-binding protein-dependent poly(A) ribonuclease 2)
- Usp39 (Ubiquitin specific protease 39)

Gene group: C19 non-peptidase homologs (C19-NPH)
Identifier: FBgg0001488
Parent terms: subgroup of Cysteine-type non-peptidase homologs (C-NPH); subgroup of Peptidase family c19 (C19)
